HOXB7 (homeobox B7)
Homo sapiens, ChEA3 tissue library, upper GI

Content: genes co-expressed with the factor in samples of this tissue

Co-expressed genes (300):
CLEC11A, HOXB5, H4C11, NR2F2, COL9A1, CPNE5, CRYZL1, FRG1EP, GPC3, MDK, DLEU1, RPS12, ZNF815P, RPS20P14, GASK1B, NR2F1, HNRNPA1L3, HNRNPA1, CDH11, RPS5, TSPAN9, PCDHB12, TOMM6, PRICKLE3, AP4B1,
RRAS, TSPYL3, EMP3, ELN, RPS29, RP11-592N21.1, MTND1P22, AP000705.8, ITGA11, JADE1, NTF3, GEMIN8, NKAIN3, RPSAP27, RP1-138B7.4, GRM4, IL11RA, SETD4, IFITM9P, RPL37, BTNL2, EED, RP11-206L10.8, MCMDC2, DDAH2,
SOX5, RP11-396M11.1, CCNB1IP1, FGD5, RPL7P58, RPS27, CRISPLD1, RPLP1, AP000347.4, MFAP4, FRZB, CTC-512J14.1, RPS15A, NDC80, FNIP2, CHLSN, VIM, TP53I13, SSR2, TMEM242, AC243687.1, RP11-348H3.5, RP11-305M3.2, DCN, PMP22,
DNAJC18, GPR63, PABPC1P1, RPS21, WDR88, SLC4A3, BARX1, IGDCC3, KIF18A, RP4-800G7.2, RAD1, RPL37A, FBXO43, SCML1, RPL9P8, OLFML3, NUSAP1, HSD17B11, MRPL33, CPXM1, ELOCP19, BMP4, ANOS1, PSMC1P3, RPS25,
FBXO17, DMAC2, ISOC2, UBE2E3, MROH8, NAALAD2, PCDHB15, CCDC68, HLA-DQB2, TIAM2, RP11-89K11.1, SEC13, NDUFA11, SPACA6, RP11-686D22.7, DNAJC25-GNG10, RP1-296G17.3, ACAP1, ESF1, ZIM2, RPL21P127, DHFR2, RP11-1070B7.3, DUSP11, RPS23P1,
KRT10-AS1, RARRES2, PTH1R, RP11-234A1.1, RP11-333E13.2, TMEM98, RP11-345P4.6, AC011043.1, RP11-314A20.1, WDR73, RPS19, TAS2R4, PRKRIP1, CLDN11, SS18L2, COG8, MAPK7, WNT5A, CNTN5, LSM2, RPL30, RP11-673C5.1, SNAI2, TMSB15A, PGM5P2,
RAD51B, SMIM10L1, TENT5A, HMGB1P10, SLC5A10, AC012314.1, AC012314.2, AC012314.3, AC012314.4, AC012314.5, AC012314.6, RP11-597G23.1, KCNT2, GPC6, CCT4P2, RPL34, RPS26, LUM, SKA2, FOXF2, LSM14A, MATK, NAP1L4P3, AC105339.1, RPL23AP16,
BEND5, NDUFS3, BMP1, CENPC, SMARCE1, RPS4XP19, RBM8A, AMD1P3, HOXA7, NEMP2, CACHD1, PKDCC, L3MBTL3, MAP3K3, MRPS18C, TCF21, RCN3, PTN, UBE2E2, NDE1P2, PGM3, CDCA3, RPLP2, RANGRF, ROR2,
FBN3, PHKA2, ATP5PF, TCEAL9, HOXA6, EFEMP2, GGCX, ZNF90, FIGNL1, DBF4, ZFHX4, METTL25, SUB1P4, TBX6, FKBP7, BRICD5, HSPE1, PDZK1, C21orf58, CAMLG, ZNF787, HLA-K, MRPS21, QRICH1, SPON2,
TOMM20L, CALHM2, KRT8P33, CEP85, MAGEH1, AC009961.2, POLI, LDB2, RPS28, RP11-175B9.3, FRG1DP, MED30, CCDC59, ZNF560, SLC25A26, UBE2T, SELENOK, PROCR, EVA1B, P2RY11, GTSE1, POLR2G, NFXL1, SMIM7, RP11-3K24.1,
RPL12P38, LOXL2, DACH2, RPS23, RERG, CTC-359D24.3, RPL5P34, CIAO2A, MRPL36, ZWINT, CKLF, RP11-274B21.3, APOL5, EDRF1, SGO1, CKAP2, TMA7, CYGB, ADAM28, PEG10, RPL27, RPS15, CTD-2515H24.1, RP11-452N17.1, RPL10,
ACSL6, NKTR, CH17-270A2.2, THYN1, FBXO24, USPL1, METAP2, H1-10, HSD17B14, HROB, SAV1, TVP23A, DLK1, VSX1, EPHB2, RAB40C, RPL3P4, MZT2A, RP11-724O16.1, RSPO3, ZBTB35, SCNM1, KLRA1P, KERA, RPL23AP74
